Gene set: dequalinium CTD 00005770
Species: Homo sapiens
Database: Enrichr library DSigDB
Set type: genes related to a drug: targets, kinase assay hits, perturbation signatures and literature links
Resource: http://tanlab.ucdenver.edu/DSigDB/DSigDBv1.0/

Genes (19):
- CYP2D6 (cytochrome P450 family 2 subfamily D member 6 (gene/pseudogene))
- VEGFA (vascular endothelial growth factor A)
- CYP1A2 (cytochrome P450 family 1 subfamily A member 2)
- IL6R (interleukin 6 receptor)
- KCNN1 (potassium calcium-activated channel subfamily N member 1)
- CCL5 (C-C motif chemokine ligand 5)
- CYP3A4 (cytochrome P450 family 3 subfamily A member 4)
- HSD17B10 (hydroxysteroid 17-beta dehydrogenase 10)
- SLC22A2 (solute carrier family 22 member 2)
- CCL4 (C-C motif chemokine ligand 4)
- TDP1 (tyrosyl-DNA phosphodiesterase 1)
- TP53 (tumor protein p53)
- FEN1 (flap structure-specific endonuclease 1)
- HIF1A (hypoxia inducible factor 1 subunit alpha)
- RGS4 (regulator of G protein signaling 4)
- CCL2 (C-C motif chemokine ligand 2)
- CCL3 (C-C motif chemokine ligand 3)
- CXCL8 (C-X-C motif chemokine ligand 8)
- MTOR (mechanistic target of rapamycin kinase)
